heterotetrameric polyprenyl diphosphate synthase complex
Macaca mulatta, Gene Ontology annotations

A heterotetrameric complex located in the mitochondrial inner membrane that possesses polyprenyl diphosphate synthase activity involved in the synthesis of the isoprenoid chain of ubiquinone whose length varies between organisms. In S. pombe it is a heterotetramer of Dlp1 and Dps1.

Identifier: GO:0032478
Parent terms: is a polyprenyl diphosphate synthase complex; is a inner mitochondrial membrane protein complex
Aspect: cellular component
Evidence codes: IEA electronic annotation

Genes annotated directly (2):
- PDSS1 (decaprenyl diphosphate synthase subunit 1): part of, IEA
- PDSS2 (decaprenyl diphosphate synthase subunit 2): part of, IEA
